GO term: mitochondrial outer membrane permeabilization
Species: Macaca mulatta
Database: Gene Ontology annotations
Description: The process by which the mitochondrial outer membrane becomes permeable to the passing of proteins and other molecules from the intermembrane space to the cytosol as part of the apoptotic signaling pathway.
Identifier: GO:0097345
Synonyms: mitochondrion outer membrane permeabilization; MOMP
Parent terms: is a positive regulation of mitochondrial membrane permeability involved in apoptotic process; part of apoptotic signaling pathway
Aspect: biological process
Evidence codes: IBA biological aspect of ancestor; IEA electronic annotation

Genes annotated directly (4):
- RHOT1 (ras homolog family member T1): involved in, IEA; IBA
- VDAC2 (voltage dependent anion channel 2): involved in, IEA
- GNB1L (G protein subunit beta 1 like): involved in, IEA
- RHOT2 (ras homolog family member T2): involved in, IEA; IBA
